Curated Gene Ontology annotations of one organism
Evidence codes: ISS sequence or structural similarity

extracellular region (cellular component, GO:0005576)
- G (Major surface glycoprotein G): located in, ISS

host cell plasma membrane (cellular component, GO:0020002)
- G: located in, ISS

virion membrane (cellular component, GO:0055036)
- G: located in, ISS

Organism: Bovine respiratory syncytial virus strain 4642
